PD181659
Homo sapiens, Probes & Drugs

Targets (5):
- CA1 (carbonic anhydrase 1): biochemical pActivity 7.17
- CA2 (carbonic anhydrase 2): biochemical pActivity 7.21
- CA7 (carbonic anhydrase 7): biochemical pActivity 8.27
- CA5A (carbonic anhydrase 5A): biochemical pActivity 8.08
- CA5B (carbonic anhydrase 5B): biochemical pActivity 8.09
